Organism: Rattus norvegicus
Source: Enrichr library MoTrPAC 2023
Set type: genes responding to endurance training in rat tissues
Resource: https://motrpac-data.org/

Up-regulated or higher (7):
- AABR07002885.1
- AABR07016428.1
- Fam131a (family with sequence similarity 131, member A)
- LOC100911744
- LOC103692570
- Ms4a4a (membrane spanning 4-domains A4A)
- Pigg (phosphatidylinositol glycan anchor biosynthesis, class G)

Set: T54-Hypothalamus Female 4W
